Organism: Homo sapiens
Source: miEAA, miRTarBase mature

microRNAs (27):
hsa-miR-766-5p, hsa-miR-328-5p, hsa-miR-3138, hsa-miR-570-3p, hsa-miR-3121-3p, hsa-miR-215-5p, hsa-miR-193b-3p, hsa-miR-6825-5p, hsa-miR-5698, hsa-miR-192-5p, hsa-miR-6870-5p, hsa-miR-7114-5p, hsa-miR-4252, hsa-miR-7706, hsa-miR-7111-5p, hsa-miR-6795-5p, hsa-miR-4635, hsa-miR-7106-5p, hsa-miR-4318, hsa-miR-155-5p, hsa-miR-711, hsa-miR-4800-5p, hsa-miR-6885-5p, hsa-miR-4723-5p, hsa-miR-885-5p,
hsa-miR-7109-5p, hsa-miR-6887-5p

microRNA set: TRIP13
